# PMC5884424-NIHMS74384-supplement-Supplementary Table 8.Xlsx-Deg MLP Vs HSC up-Unnamed 0

Organism: Homo sapiens
Source: Enrichr library Rummagene signatures
Set type: gene sets mined from supplementary tables of open-access papers
Resource: https://rummagene.com/

Labelled up (217):
ADTRP, PLA2G15, SLITRK5, CARD19, SLC2A5, DDAH2, SLC4A4, ZNF683, HAUS6, NOTCH3, LUC7L3, LSAMP, TCF3, SUSD1, CNTNAP2, ATOX1, PIM2, PAK1, MAP1A, SON, SNRPD1, SYK, UBR7, PTGER4, MIPEP,
COTL1, ARRB2, GSTP1, NEGR1, CXCR4, MPHOSPH10, CRY2, DNAL1, FAT3, ATP5F1EP2, NAT2, H4C14, SOX4, PLP2, MME, CDK6, DUSP10, MAP4K4, H4C9, TNFAIP3, TRIAP1, MSR1, CDK8, FDPS, CCDC88B,
NDUFB11, BUD13, MAN1A2, ADGRE2, NIBAN3, DHX8, MRPL22, H4C6, CYFIP2, ARID1A, LTB4R, MRPL55, SEC61A2, IRF8, KBTBD7, TTC3, ZFP36L1, ZNF703, NAT1, CD99, JARID2, MINAR1, TSC22D1, GTF3C4, FBXL20,
ADGRG5, ACY3, RHOH, JCHAIN, MED13L, TMSB4X, LEF1, WHAMM, CDH9, POP7, FMNL3, CTSW, CLNK, H4C3, FDFT1, IL6R, SLC12A6, PITPNM2, TRAT1, HPGDS, MPHOSPH8, ATPAF2, NPTX2, IL2RG, RAB11FIP4,
PAG1, VAMP2, ITGB2, SPECC1, USP36, PALB2, ZBTB18, SPNS3, SMARCA4, LCK, IL7R, CXXC5, TMSB10, ITGAL, KIAA2013, NIN, CYTH4, LST1, ANKS3, EIF4A1, AMHR2, PPAT, TOX2, CD3E, LAT2,
H4C2, ABCG2, SSR4, ANKHD1-EIF4EBP3, SNRNP70, CXCL16, TRIB2, AIF1, H4C5, SERPINF1, ARID5B, JPT1, PPBP, RUNX3, ADGRE1, SKA3, RGS1, H4C8, IFNG, BAZ1A, RAMAC, SDE2, ZWINT, POLR1C, CTPS1,
DVL1, NCAPG2, BDP1, RPL6, CCR7, SPAG5, TYROBP, H4C13, CCR9, NKG7, TMEM156, H4C11, PRSS2, ADGRE5, CSN1S1, PRSS3P2, SMC3, ADA, MYL4, RAMACL, PRSS3, SPINK2, ZMAT3, LRRC69, H4C1,
IL17RA, PRSS1, OSBPL3, TRAK1, SCN3A, HCST, RPLP2, ATG4C, H4C16, RPS26P11, PACSIN1, PLXNA2, ATP5F1E, DVL1P1, SSH2, KLRB1, LSP1, TTC21A, RPS26, H4C15, RXFP1, CWC15, PDE9A, FBRS, H4C4,
DBR1, SYN3, SATB1, LSM7, H4C12, PRKCB, CD22, EVL, GNAS, ING5, TAF5, ANKHD1, MZB1, LDLRAD4, MED12L, RSRC1, WDR20

Study: PMC5884424
